Epithelial cells, Cystic adenomatoid
Homo sapiens, singleCellBase

Papers: Single-cell transcriptome profiling reveals the mechanism of abnormal proliferation of epithelial cells in congenital cystic adenomatoid malformation
Tissue: Cystic adenomatoid

Markers, PMID 32979365 (3):
CDH1 CLDN7 EPCAM
